Set: Hearing
Species: Homo sapiens
Database: Harmonizome dataset HuGE Navigator Gene-Phenotype Associations
Set type: phenotype
Association: gene-phenotype associations by automated GWAS curation
Measurement: genetic association by text-mining

Genes (22):
ANK2, ARSG, BRAF, CDH13, CEP104, CSMD1, DCLK1, ESRRG, EVI5, FLG, GABRG3, GJB2, GRM8, HSPA1A, PTPN11, PTPRD, RAF1, RIMBP2, SLC16A6, SLC26A4, SOS1, VDR
